Disease: developmental and epileptic encephalopathy 108
Species: Homo sapiens
Database: GenCC gene-disease validity submissions
Identifier: MONDO:0859314

Genes (1):
- MAST3 (microtubule associated serine/threonine kinase 3): strong (autosomal dominant, Labcorp Genetics (formerly Invitae)) PMID:34185323; strong (autosomal dominant, PanelApp Australia) PMID:34185323; moderate (autosomal dominant, G2P) PMID:34185323 PMID:35095415
